Tofacitinib
Homo sapiens, DSigDB

Evidence: kinase inhibitor profiling, FDA panel

Targets (14):
- DCLK3 (doublecortin like kinase 3): Kd 12.0 nM
- JAK1 (Janus kinase 1): Kd 1.6 nM; 2.3% of control activity at 0.5uM
- JAK2 (Janus kinase 2): Kd 0.58 nM; 3.0% of control activity at 1.00uM; 4.0% of control activity at 0.10uM; 5.14% of control activity at 0.5uM
- JAK3 (Janus kinase 3): Kd 0.16 nM; 1.93% of control activity at 0.5uM
- LCK (LCK proto-oncogene, Src family tyrosine kinase): Kd 460.0 nM
- LRRK2 (leucine rich repeat kinase 2): Kd 550.0 nM
- NUAK2 (NUAK family kinase 2): Kd 240.0 nM
- PKN1 (protein kinase N1): Kd 170.0 nM
- ROCK1 (Rho associated coiled-coil containing protein kinase 1): Kd 470.0 nM
- ROCK2 (Rho associated coiled-coil containing protein kinase 2): Kd 420.0 nM
- RPS6KA2 (ribosomal protein S6 kinase A2): Kd 600.0 nM
- RPS6KA6 (ribosomal protein S6 kinase A6): Kd 540.0 nM
- TNK1 (tyrosine kinase non receptor 1): Kd 120.0 nM
- TYK2 (tyrosine kinase 2): Kd 4.8 nM; 12.04% of control activity at 0.5uM
